VD6
Caenorhabditis elegans, Alliance of Genome Resources curated wild-type expression

Ventral cord motor neuron, innervates ventral body muscles, probably reciprocal inhibitor

Identifier: WBbt:0004599
Parent terms: is a ventral cord neuron; is a VD neuron

Genes expressed here (36):
- alr-1 (Homeobox ARX homolog alr-1): (L4 larva Ce, in situ reporter) PMID:32814896
- ced-10 (Ras-related protein ced-10): (Nematoda Life Stage, in situ reporter) PMID:11714673
- ceh-100 (Homeobox domain-containing protein): (L4 larva Ce, expression assay) PMID:32814896
- ceh-13 (Homeobox protein ceh-13): (L4 larva Ce, in situ reporter) PMID:32814896
- ceh-18 (Homeobox protein ceh-18;POU domain protein): (L4 larva Ce, in situ reporter) PMID:32814896
- ceh-20 (Homeobox protein ceh-20): (L4 larva Ce, expression assay) PMID:32814896
- ceh-21 (Homeobox protein ceh-21): (L4 larva Ce, in situ reporter) PMID:32814896
- ceh-30 (Homeobox protein ceh-30): (L4 larva Ce, in situ reporter) PMID:32814896
- ceh-38 (Homeobox protein ceh-38;One cut domain family member): (L4 larva Ce, in situ reporter) PMID:32814896
- ceh-39 (Homeobox protein ceh-39): (L4 larva Ce, in situ reporter) PMID:32814896
- ceh-41 (Homeobox domain-containing protein): (L4 larva Ce, in situ reporter) PMID:32814896
- ceh-44 (Homeobox protein cut-like ceh-44): (L4 larva Ce, expression assay) PMID:32814896
- ceh-48 (One cut domain family member): (L4 larva Ce, in situ reporter) PMID:32814896
- ceh-58 (Homeobox domain-containing protein): (L4 larva Ce, expression assay) PMID:32814896
- ceh-74 (Homeobox domain-containing protein): (L4 larva Ce, in situ reporter) PMID:32814896
- ceh-82 (Homeobox domain-containing protein): (L4 larva Ce, in situ reporter) PMID:32814896
- ceh-88 (Homeobox domain-containing protein): (L4 larva Ce, in situ reporter) PMID:32814896
- ceh-89 (Homeodomain-only protein): (L4 larva Ce, expression assay) PMID:32814896
- dop-3 (Dopamine receptor 3): (Nematoda Life Stage, in situ reporter) PMID:33378642
- dve-1 (Homeobox protein dve-1): (L4 larva Ce, in situ reporter) PMID:32814896
- flp-3 (TPLGTMRF-amide): (dauer larva Ce, in situ reporter) PMID:33378642
- ina-1 (Integrin alpha ina-1): (L4 larva Ce, in situ reporter) PMID:31461926
- kin-20 (Casein kinase I isoform delta): (L2 larva Ce, in situ reporter) PMID:31910362; (L1 larva Ce, in situ reporter) PMID:31910362
- lin-39 (Homeobox protein lin-39): (L4 larva Ce, in situ reporter) PMID:32814896; (Nematoda Life Stage, in situ reporter) PMID:35226663; 1 more
- lin-41 (Protein lin-41): (Nematoda Life Stage, expression assay) PMID:35622497
- mab-5 (Homeobox protein mab-5): (L4 larva Ce, in situ reporter) PMID:32814896; (Nematoda Life Stage, in situ reporter) PMID:35226663
- nmgp-1 (Neuronal Membrane GlycoProtein): (adult hermaphrodite Ce, in situ reporter) PMID:34816431
- npr-1 (Neuropeptide receptor npr-1): (Nematoda Life Stage, in situ reporter) PMID:11896167
- nsy-7 (Transcription factor nsy-7): (L4 larva Ce, in situ reporter) PMID:32814896
- unc-25 (Glutamate decarboxylase;Glutamate decarboxylase 1): (Nematoda Life Stage, expression assay) PMID:27740909; (Nematoda Life Stage, in situ reporter) PMID:9880574; 2 more
- unc-30 (Homeobox domain-containing protein;Homeobox protein unc-30): (L4 larva Ce, in situ reporter) PMID:32814896; (Nematoda Life Stage, expression assay) PMID:31902393
- unc-46 (Lysosome-associated membrane glycoprotein 5): (Nematoda Life Stage, in situ reporter) PMID:27740909; (Nematoda Life Stage, in situ reporter) PMID:33378642
- unc-47 (Vesicular GABA transporter): (Nematoda Life Stage, in situ reporter) PMID:9349821; (Nematoda Life Stage, in situ reporter) PMID:10414952; 1 more
- unc-55 (Nuclear hormone receptor unc-55): (Nematoda Life Stage, in situ reporter) PMID:23376536
- unc-62 (Homeobox protein unc-62): (L4 larva Ce, in situ reporter) PMID:32814896
- zag-1 (Zinc finger E-box-binding homeobox protein zag-1): (L4 larva Ce, in situ reporter) PMID:32814896
